Disease: Aicardi's syndrome
Species: Homo sapiens
Database: DisGeNET, all sources
UMLS: C0175713
Class: Disease or Syndrome

Score below 0.1, mostly text-mined (7):
AR, FLNA, MECP2, CDKL5, TEAD1, IKBKG, IQSEC2
